GO term: chloride transport
Species: Candidozyma auris
Database: Gene Ontology annotations
Description: The directed movement of chloride into, out of or within a cell, or between cells, by means of some agent such as a transporter or pore.
Identifier: GO:0006821
Parent terms: is a monoatomic anion transport; is a inorganic anion transport
Aspect: biological process
Evidence codes: IEA electronic annotation

Genes annotated directly: acts upstream of or within, IEA (6):
- CJI97_001001
- B9J08_000982
- B9J08_000405
- CJI97_005594
- CJI97_000405
- B9J08_005512
